# RAD54L2

Organism: Homo sapiens
Source: miEAA, NPInter precursor

microRNAs (2):
- hsa-mir-122
- hsa-mir-6807
